# 361 genes associated with Pain from the Human Pain Genes Database (current 4/12/2020)

Organism: Homo sapiens
Source: Enrichr library Enrichr Users Contributed Lists 2020
Set type: gene lists contributed by users
Resource: https://maayanlab.cloud/Enrichr

Genes (296):
ABCB1, ABCC2, ABCC4, ACAN, ACAP2, ACE, ACE2, ACO1, ACTN4, ADAMTS4, ADAMTS5, ADAMTSL1, ADARB2, ADCYAP1R1, ADH1A, ADH1B, ADH1C, ADORA2A, ADRA1A, ADRA1D, ADRA2A, ADRB1, ADRB2, ANKK1, AOC1,
APOE, ARMC12, ARRB2, ARVCF, ASTN1, ASTN2, ATF7, ATP2C2, ATXN1, AVPR1A, B2M, BAHCC1, BDNF, BMP6, BPIFC, CACNA1A, CACNA1E, CACNA2D1, CACNA2D2, CACNA2D3, CACNB2, CACNG2, CALCA, CALCRL, CAMK4,
CARF, CASP9, CASZ1, CAT, CBS, CCR2, CD247, CDCA3, CDH12, CDH18, CHRM2, CHRM3, CHRNA1, CLIC5, CLOCK, CNR1, COL5A1, COMT, COX7B2, CP, CRHBP, CRHR2, CTNNA3, CTSG, CYP19A1,
CYP1A2, CYP2C18, CYP2C19, CYP2C9, CYP2D6, CYP2D7, DBH, DMD, DRD2, DRD3, EDN1, EDNRA, EDNRB, ELAC2, ENPP1, EREG, ESR1, ESR2, ESRRB, EYA1, F2, F5, FAAH, FHL5, FKBP5,
FSHR, GABRA3, GABRB1, GABRQ, GABRR1, GBP1, GBP2, GBP3, GCH1, GDF5, GNAS, GNB3, GPD2, GPER1, GRIA1, GRIA3, GRIN2A, GRK5, GRM7, HCRTR1, HCRTR2, HPSE2, HTR1B, HTR2A, HTR2C,
HTR3B, ICAM1, IFNG, IFRD1, IL10, IL10RB, IL13, IL16, IL18R1, IL18RAP, IL1A, IL1B, IL1R1, IL1R2, IL1RN, IL6, IL9, INSR, KCNA1, KCNB2, KCND2, KCNJ3, KCNJ6, KCNK2, KCNK5,
KCNK9, KCNN3, KCNQ3, KCNS1, KSR2, LAMB3, LRP1, LTA, MACC1, MAOB, MAP2K1, MAPK1, MAPK10, MAPK14, MEF2D, MEFV, MMP17, MMP9, MPDZ, MPPED2, MTDH, MTHFD1, MTHFR, MTR, MTRR,
MYD88, MYT1L, NEDD4L, NF1, NFKBIA, NFKBIL1, NGFR, NOS1, NOS2, NOS3, NOTCH3, NPSR1, NR3C1, NRIP1, NRP1, NSD1, NSRP1, NTRK1, NTSR1, OPRD1, OPRK1, OPRM1, P2RX7, PATL2, PCSK6,
PDGFC, PDYN, PGR, PHACTR1, PHF20, PIK3C2G, PLCE1, POLE, POMC, PON1, PRDM16, PRKCA, PRKG1, PTGS1, PTGS2, PTPRD, PTX3, RABGAP1L, RAMP1, RGS12, RNF213, RSU1, RUNX2, SCN10A, SCN11A,
SCN1A, SCN5A, SCN9A, SCNN1A, SERPINA6, SHMT1, SLC11A2, SLC17A8, SLC24A3, SLC35D2, SLC6A3, SLC6A4, SMAD3, SNAP25, SOD2, SPECC1L, SPON1, STAT6, STX1A, SUGCT, SUV39H2, SVEP1, SYN3, SYNE1, SYT16,
TAAR1, TAAR2, TAC1, TACR1, TAOK3, TF, TFRC, TG, TGFB1, TIMP3, TIPIN, TLR2, TLR4, TMEM165, TNF, TNFRSF11B, TNFRSF1B, TPH1, TPH2, TRA, TRAC, TRPA1, TRPC1, TRPC4, TRPC7,
TRPM6, TRPM8, TRPV1, TRPV2, TRPV3, TRPV4, TSPO, TXNRD2, UGT2B10, UGT2B11, UGT2B15, UGT2B17, UGT2B28, UGT2B4, UGT2B7, UTS2, VDR, VEGFA, VEPH1, YAP1, ZSCAN20
